neurodegeneration with brain iron accumulation 2B
Homo sapiens, Alliance of Genome Resources disease annotations

A neurodegeneration with brain iron accumulation that has material basis in autosomal recessive inheritance of mutation in the PLA2G6 gene on chromosome 22q13.1.

Identifier: DOID:0110736
Synonyms: atypical neuroaxonal dystrophy; NBIA2B; Neurodegeneration With Brain Iron Accumulation, PLA2G6-Related
Parent terms: is a autosomal recessive disease; is a neurodegeneration with brain iron accumulation
Evidence codes: IAGP association of genotype and phenotype

Associated genes (1):
- PLA2G6 (phospholipase A2 group VI): implicated, IAGP
